PD232164
Homo sapiens, Probes & Drugs

Targets (5):
- KMT2A (lysine methyltransferase 2A): biochemical pActivity 4.4
- GAA (alpha glucosidase): biochemical pActivity 4.55
- CYP2C19 (cytochrome P450 family 2 subfamily C member 19): biochemical pActivity 5.5
- MEN1 (menin 1): biochemical pActivity 4.4
- ALDH1A1 (aldehyde dehydrogenase 1 family member A1): biochemical pActivity 5.2
